positive regulation of sarcomere organization (GO:0060298)
Mus musculus, miEAA, GO Annotations indirect mature

microRNAs (11):
mmu-miR-410-3p, mmu-miR-20a-5p, mmu-miR-17-5p, mmu-miR-590-3p, mmu-miR-124-3p, mmu-miR-344d-3p, mmu-miR-181a-5p, mmu-miR-344e-3p, mmu-miR-105, mmu-miR-26a-5p, mmu-miR-132-3p
